# Interleukin-5 regulation of apoptosis

Organism: Homo sapiens
Source: Enrichr library BioPlanet 2019
Set type: genes taking part in a curated pathway
Resource: https://tripod.nih.gov/bioplanet/

Genes (144):
- PRRC2A (proline rich coiled-coil 2A)
- FOS (Fos proto-oncogene, AP-1 transcription factor subunit)
- IL3RA (interleukin 3 receptor subunit alpha)
- CCL19 (C-C motif chemokine ligand 19)
- MAP3K2 (mitogen-activated protein kinase kinase kinase 2)
- ID2 (inhibitor of DNA binding 2)
- IER3 (immediate early response 3)
- GK (glycerol kinase)
- MMP12 (matrix metallopeptidase 12)
- C3 (complement C3)
- CXCL6 (C-X-C motif chemokine ligand 6)
- HEY1 (hes related family bHLH transcription factor with YRPW motif 1)
- NFKB2 (nuclear factor kappa B subunit 2)
- WT1 (WT1 transcription factor)
- CCNH (cyclin H)
- HSPA2 (heat shock protein family A (Hsp70) member 2)
- TRA2A (transformer 2 alpha homolog)
- EBI3 (Epstein-Barr virus induced 3)
- HBEGF (heparin binding EGF like growth factor)
- IL36G (interleukin 36 gamma)
- CCR1 (C-C motif chemokine receptor 1)
- NFKBIE (NFKB inhibitor epsilon)
- ENO1 (enolase 1)
- CD69 (CD69 molecule)
- EGR3 (early growth response 3)
- SCRIB (scribble planar cell polarity protein)
- NFRKB (nuclear factor related to kappaB binding protein)
- INHBA (inhibin subunit beta A)
- IER2 (immediate early response 2)
- ITPR1 (inositol 1,4,5-trisphosphate receptor type 1)
- CASP4 (caspase 4)
- ANXA3 (annexin A3)
- DUSP5 (dual specificity phosphatase 5)
- ATF4 (activating transcription factor 4)
- SRF (serum response factor)
- IRF2 (interferon regulatory factor 2)
- BIRC3 (baculoviral IAP repeat containing 3)
- IL12B (interleukin 12B)
- YES1 (YES proto-oncogene 1, Src family tyrosine kinase)
- CCL3 (C-C motif chemokine ligand 3)
- RELB (RELB proto-oncogene, NF-kB subunit)
- LCP2 (lymphocyte cytosolic protein 2)
- ITGB2 (integrin subunit beta 2)
- RELA (RELA proto-oncogene, NF-kB subunit)
- IRAK1 (interleukin 1 receptor associated kinase 1)
- NFE2L2 (NFE2 like bZIP transcription factor 2)
- HEXA (hexosaminidase subunit alpha)
- LOC100125392
- CXCL8 (C-X-C motif chemokine ligand 8)
- IL2RA (interleukin 2 receptor subunit alpha)
- CLEC2B (C-type lectin domain family 2 member B)
- ITGA6 (integrin subunit alpha 6)
- HMGCR (3-hydroxy-3-methylglutaryl-CoA reductase)
- SGK1 (serum/glucocorticoid regulated kinase 1)
- PIM1 (Pim-1 proto-oncogene, serine/threonine kinase)
- CEBPE (CCAAT enhancer binding protein epsilon)
- NFIL3 (nuclear factor, interleukin 3 regulated)
- SFPQ (splicing factor proline and glutamine rich)
- UPP1 (uridine phosphorylase 1)
- LIMK2 (LIM domain kinase 2)
- MAPK6 (mitogen-activated protein kinase 6)
- NFKB1 (nuclear factor kappa B subunit 1)
- CXCL2 (C-X-C motif chemokine ligand 2)
- EGR2 (early growth response 2)
- TLR4 (toll like receptor 4)
- TRAP1 (TNF receptor associated protein 1)
- HIF1A (hypoxia inducible factor 1 subunit alpha)
- CREB1 (cAMP responsive element binding protein 1)
- MAPK14 (mitogen-activated protein kinase 14)
- HSPA6 (heat shock protein family A (Hsp70) member 6)
- SELP (selectin P)
- IL5RA (interleukin 5 receptor subunit alpha)
- NFKBIB (NFKB inhibitor beta)
- TRAF1 (TNF receptor associated factor 1)
- RAF1 (Raf-1 proto-oncogene, serine/threonine kinase)
- MAX (MYC associated transcriptional regulator X)
- SOCS1 (suppressor of cytokine signaling 1)
- IL1A (interleukin 1 alpha)
- CCL2 (C-C motif chemokine ligand 2)
- RGS2 (regulator of G protein signaling 2)
- CXCL1 (C-X-C motif chemokine ligand 1)
- IDO1 (indoleamine 2,3-dioxygenase 1)
- BCL2 (BCL2 apoptosis regulator)
- MAPK3 (mitogen-activated protein kinase 3)
- CCND3 (cyclin D3)
- IL1B (interleukin 1 beta)
- MAP3K7 (mitogen-activated protein kinase kinase kinase 7)
- ZFP36L2 (ZFP36 like 2 zinc finger CCCH-type)
- SELE (selectin E)
- MKNK1 (MAPK interacting serine/threonine kinase 1)
- CD55 (CD55 molecule (Cromer blood group))
- TRAF3 (TNF receptor associated factor 3)
- QSOX1 (quiescin sulfhydryl oxidase 1)
- DMD (dystrophin)
- CFHR2 (complement factor H related 2)
- LMNB1 (lamin B1)
- ZYX (zyxin)
- DUSP6 (dual specificity phosphatase 6)
- CEACAM1 (CEA cell adhesion molecule 1)
- ICAM1 (intercellular adhesion molecule 1)
- MYD88 (MYD88 innate immune signal transduction adaptor)
- SOD2 (superoxide dismutase 2)
- LILRA3 (leukocyte immunoglobulin like receptor A3)
- CCL1 (C-C motif chemokine ligand 1)
- PLAT (plasminogen activator, tissue type)
- IL6 (interleukin 6)
- PSMB4 (proteasome 20S subunit beta 4)
- SDC4 (syndecan 4)
- SUPT6H (SPT6 homolog, histone chaperone and transcription elongation factor)
- CD44 (CD44 molecule (IN blood group))
- MT1X (metallothionein 1X)
- CYP1A2 (cytochrome P450 family 1 subfamily A member 2)
- IDI1 (isopentenyl-diphosphate delta isomerase 1)
- FADD (Fas associated via death domain)
- SRI (sorcin)
- CCL13 (C-C motif chemokine ligand 13)
- GADD45A (growth arrest and DNA damage inducible alpha)
- PTGS2 (prostaglandin-endoperoxide synthase 2)
- TBK1 (TANK binding kinase 1)
- P2RY2 (purinergic receptor P2Y2)
- TAB1 (TGF-beta activated kinase 1 (MAP3K7) binding protein 1)
- EGOT (eosinophil granule ontogeny transcript)
- RHOH (ras homolog family member H)
- TPM4 (tropomyosin 4)
- EGR1 (early growth response 1)
- RAB21 (RAB21, member RAS oncogene family)
- DUSP4 (dual specificity phosphatase 4)
- IL21R (interleukin 21 receptor)
- TFPI2 (tissue factor pathway inhibitor 2)
- HLX (H2.0 like homeobox)
- FUCA1 (alpha-L-fucosidase 1)
- CHUK (component of inhibitor of nuclear factor kappa B kinase complex)
- TLR6 (toll like receptor 6)
- TLR1 (toll like receptor 1)
- FEZ1 (fasciculation and elongation protein zeta 1)
- PDE4B (phosphodiesterase 4B)
- CD24 (CD24 molecule)
- MAPK8 (mitogen-activated protein kinase 8)
- PTAFR (platelet activating factor receptor)
- IL17RB (interleukin 17 receptor B)
- REL (REL proto-oncogene, NF-kB subunit)
- IL33R (interleukin 33 receptor)
- HAS2 (hyaluronan synthase 2)
- FOSL2 (FOS like 2, AP-1 transcription factor subunit)
